# organonitrogen compound catabolic process (GO:1901565)

Organism: Caenorhabditis elegans
Source: WormEnrichr library GO Biological Process 2018
Set type: genes annotated to a Gene Ontology biological process

Genes (29):
AC3.5 anp-1 atg-18 atg-7 bec-1 C02G6.2 C14H10.3 C28F5.4 ced-3 D2030.2 dhp-1 dhp-2 F44E7.4 F49B2.6 ipla-1 K07A3.3 ltah-1.1 pam-1 R03G8.4 R03G8.6 spl-1 spl-2 spl-3 T12E12.6 T16G12.1
Y42A5A.1 Y53F4B.20 Y67D8C.9 Y70C5C.1
